Gene list: abnormal premaxilla morphology
Species: Mus musculus (genes given as human orthologs)
Database: Harmonizome dataset MPO Gene-Phenotype Associations
Description: any structural anomaly of the anterior and inner portion of the maxilla (Mammalian Phenotype Ontology, MP_0002820)
Link: http://www.informatics.jax.org/searches/Phat.cgi?id=MP:0002820
Set type: phenotype
Association: gene-phenotype associations from phenotyping studies of knockout mice
Measurement: association by various assays depending on phenotype

Genes (24):
- ARID5B (AT-rich interaction domain 5B)
- BRD4 (bromodomain containing 4)
- CDON (cell adhesion associated, oncogene regulated)
- COL2A1 (collagen type II alpha 1 chain)
- CREBBP (CREB binding lysine acetyltransferase)
- DLG1 (discs large MAGUK scaffold protein 1)
- DLX5 (distal-less homeobox 5)
- DLX6 (distal-less homeobox 6)
- EYA1 (EYA transcriptional coactivator and phosphatase 1)
- FBLN1 (fibulin 1)
- FGF9 (fibroblast growth factor 9)
- FGFR3 (fibroblast growth factor receptor 3)
- HRAS (HRas proto-oncogene, GTPase)
- MSX1 (msh homeobox 1)
- NABP2 (nucleic acid binding protein 2)
- PHEX (phosphate regulating endopeptidase X-linked)
- SATB2 (SATB homeobox 2)
- SCHIP1 (schwannomin interacting protein 1)
- TCOF1 (treacle ribosome biogenesis factor 1)
- TIPARP (TCDD inducible poly(ADP-ribose) polymerase)
- WDR19 (WD repeat domain 19)
- ZEB1 (zinc finger E-box binding homeobox 1)
- ZIC3 (Zic family zinc finger 3)
- ZIC5 (Zic family zinc finger 5)
